Organism: Saccharomyces cerevisiae S288C
Source: Gene Ontology annotations
Aspect: molecular function
Evidence codes: IBA biological aspect of ancestor; IEA electronic annotation; IMP mutant phenotype; RCA reviewed computational analysis

Genes annotated directly (1):
- SER2: enables, IMP (part of L-serine biosynthetic process) PMID:1326413; IEA; IBA; RCA (part of serine family amino acid biosynthetic process; occurs in cytosol; has input water; has input O-phosphonato-L-serine(2-); has output L-serine zwitterion); 1 more

GO term: L-phosphoserine phosphatase activity
Catalysis of the reaction: O-phospho-L-serine + H2O = L-serine + phosphate, on a free amino acid.
Identifier: GO:0036424
Parent terms: is a phosphatase activity
